Organism: Homo sapiens
Source: Gene Ontology annotations
Aspect: molecular function
Evidence codes: IDA direct assay

Genes annotated directly (1):
- KLHL20 (kelch like family member 20): enables, IDA PMID:20389280

GO term: type II interferon binding
Binding to type II interferon, also known as interferon-gamma.
Identifier: GO:0019964
Synonyms: IFN-gamma binding; IFNG binding
Parent terms: is a interferon binding
